Organism: Rattus norvegicus
Source: miEAA, GO Annotations indirect mature

microRNAs (1):
rno-miR-1-3p

microRNA set: centriolar satellite (GO:0034451)
